# hypermethylated

Organism: Homo sapiens
Source: Harmonizome dataset GeneRIF Biological Term Annotations
Set type: biological term
Association: gene-biological term associations from literature-supported statements describing functions of genes
Measurement: association by literature curation

Genes (104):
ABO APC BRINP3 CAV1 CCND1 CCND2 CD44 CDH1 CDKN1A CDKN2A CHD4 CHFR CRABP1 CYP26A1 DACH1 DAPK1 DDAH2 DKK1 DNMT1 DNMT3B DUSP1 E2F1 EDA EGFR EMP3
ENSA ERBB2 EZH2 FBN1 FGF12 GABRE GAD2 GPC1 GRIN2A GSTP1 HDAC1 HES5 HOXA5 HOXA6 HOXA9 HOXB5 HRAS IGF2 IGFBP3 IHH KAZALD1 KLF6 KMT2A LARP1B LRP1B
MBD2 MBD4 MGMT MIR125B1 MIR224 MIR34A MIR34C MIR452 MIR9-1 MIR9-3 MLH1 MSH2 MT1G MYLK NEFL NFKB1 NOTCH3 PDGFA PHOX2B PPARA PPARG PRMT1 PROX1 PTEN PTPN6
PTPRO RARB RASSF1 RASSF10 SALL2 SCGB3A1 SCNN1B SDC2 SFN SFRP1 SIRT1 SLC5A8 SMARCB1 SNCG SOCS1 SPINT2 STC2 SYT6 TFAP2A TFAP2E TFPI2 TGM2 TIMP2 TJP1 TMEFF2
TOX2 TP53 TTC12 VIM
